Organism: Drosophila melanogaster
Source: FlyBase phenotype annotations (phenotypic class, or the anatomical structure affected)

Genes whose perturbation gives this phenotype (1):
- mud (mushroom body defect): mud<2> PMID:8313986

Phenotype: abdominal 4 neuroblast NB5-2
Any neuroblast NB5-2 (FBbt:00001376) that is part of some abdominal segment 4 (FBbt:00000025).
Identifier: FBbt:00003612
Synonyms: A4 neuroblast 6; A4 neuroblast NB5-2; abdominal 4 neuroblast 6; abdominal 4 neuroblast NB5-2; abdominal 4 ventro-medial neuroblast; neuroblast 6 of abdominal segment 4
Parent terms: is a abdominal neuroblast NB5-2; is a anterior abdominal neuroblast; part of abdominal segment 4
